Organism: Danio rerio
Source: Gene Ontology annotations
Aspect: molecular function
Evidence codes: IEA electronic annotation; ISS sequence or structural similarity

Genes annotated directly (1):
- polb (polymerase (DNA directed), beta): enables, IEA; ISS

Genes annotated directly: enables, IEA (6):
- neil3 (nei-like DNA glycosylase 3)
- aplf (aprataxin and PNKP like factor)
- xrcc5 (X-ray repair complementing 5)
- ogg1 (8-oxoguanine DNA glycosylase)
- xrcc6 (X-ray repair cross complementing 6)
- nthl1 (nth-like DNA glycosylase 1)

GO term: class I DNA-(apurinic or apyrimidinic site) endonuclease activity
Catalysis of the cleavage of an AP site 3' of the baseless site by a beta-lyase mechanism, leaving an unsaturated aldehyde, termed a 3'-(4-hydroxy-5-phospho-2-pentenal) residue, and a 5'-phosphate.
Identifier: GO:0140078
Synonyms: AP site-DNA 5'-phosphomonoester-lyase activity; class I DNA-(apurinic or apyrimidinic site) lyase activity; DNA-(apurinic or apyrimidinic site) 5'-phosphomonoester-lyase activity; DNA-(apurinic or apyrimidinic site) lyase activity
Parent terms: is a DNA-(apurinic or apyrimidinic site) endonuclease activity; is a carbon-oxygen lyase activity
